Relations of Homo sapiens TRAPPC4 in curated interaction databases, through Pathway Commons

TRAPPC4 interacts with AARSD1 (IntAct/BioGRID) [PMID 28514442]; AASDHPPT (BioGRID) [PMID 26344197]; AATK (IntAct/BioGRID) [PMID 35384245]; ACTR2 (BioGRID) [PMID 35271311]; ADI1 (BioGRID) [PMID 33961781]; APBA1 (BioGRID) [PMID 33961781]; APP (BioGRID) [PMID 21832049]; ARHGEF7 (BioGRID) [PMID 33961781]; ARL3 (BioGRID) [PMID 35271311]; ARL6IP6 (BioGRID) [PMID 35271311]; ARL8A (BioGRID) [PMID 35271311]; ARL8B (BioGRID) [PMID 35271311]; ATG9A (BioGRID) [PMID 34369648]; BCL2L14 (IntAct/BioGRID) [PMID 26186194, 28514442, 30833792, 33961781]; BTBD1 (IntAct/BioGRID) [PMID 28514442, 33961781]; CABS1 (IntAct/BioGRID) [PMID 26186194, 28514442, 33961781]; CAD (DIP) [PMID 11805826]; CCDC102B (IntAct/BioGRID) [PMID 28514442]; CMBL (BioGRID) [PMID 33961781]; CNN2 (IntAct/BioGRID) [PMID 28514442]; EPHA5 (IntAct/BioGRID) [PMID 35384245]; FASN (DIP) [PMID 11805826]; FGFR1 (IntAct/BioGRID) [PMID 35384245]; GAB2 (BioGRID) [PMID 33961781]; GATA2 (IntAct/BioGRID) [PMID 28514442, 33961781].
TRAPPC4 interacts with GLB1 (IntAct/BioGRID) [PMID 28514442, 33961781]; GRAMD1B (IntAct/BioGRID) [PMID 28514442, 33961781]; HNF4A (BIND) [PMID 14988562]; HOXB6 (BioGRID) [PMID 33961781]; HUNK (BioGRID) [PMID 33961781]; IFITM1 (BioGRID) [PMID 34709727]; IFITM3 (BioGRID) [PMID 34709727]; INTU (IntAct/BioGRID) [PMID 28514442]; ISCA1 (BioGRID) [PMID 33961781]; KANK4 (IntAct/BioGRID) [PMID 28514442, 33961781]; KCNQ3 (BioGRID) [PMID 33961781]; KIF14 (BioGRID) [PMID 31586073]; KRAS (BioGRID) [PMID 35271311]; MAPK1 (IntAct) [PMID 21826244]; MAPK3 (IntAct) [PMID 21826244]; MB21D2 (IntAct/BioGRID) [PMID 27173435]; MIS12 (BioGRID) [PMID 35271311]; OTUB2 (BioGRID) [PMID 33961781]; PDLIM7 (IntAct/BioGRID) [PMID 27173435]; PHPT1 (BioGRID) [PMID 26344197]; PNP (BioGRID) [PMID 26344197]; PRSS23 (IntAct/BioGRID/HPRD) [PMID 16169070]; PTGES3L-AARSD1 (IntAct/BioGRID) [PMID 28514442]; PTGR3 (BioGRID) [PMID 33961781]; RAB30 (IntAct/BioGRID) [PMID 28514442, 33961781].
TRAPPC4 interacts with RAB3IL1 (IntAct/BioGRID) [PMID 27173435]; RAB3IP (IntAct/BioGRID) [PMID 21273506, 27173435]; RAB43 (BioGRID) [PMID 33961781]; RECQL4 (BioGRID) [PMID 29229926]; RRAS2 (BioGRID) [PMID 35271311]; RUFY4 (BioGRID) [PMID 33961781]; SART1 (BioGRID) [PMID 33961781]; SDC2 (HPRD) [PMID 11018053]; SERPINB1 (BioGRID) [PMID 26344197]; STMN4 (IntAct/BioGRID) [PMID 28514442, 33961781]; TBC1D14 (IntAct/BioGRID) [PMID 28514442, 33961781]; TESMIN (BioGRID) [PMID 33961781]; TFIP11 (IntAct/BioGRID) [PMID 21988832]; TGOLN2 (IntAct/BioGRID) [PMID 29568061]; TMEM102 (IntAct/BioGRID) [PMID 27173435]; TRAPPC1 (IntAct/DIP/BioGRID) [PMID 11805826, 27173435, 28514442, 33961781, 35271311]; TRAPPC10 (IntAct/DIP/BioGRID) [PMID 11805826, 21273506, 21525244, 27173435]; TRAPPC11 (DIP/BioGRID) [PMID 11805826, 21525244, 35271311, 35831314]; TRAPPC12 (IntAct/DIP/BioGRID) [PMID 11805826, 21525244, 26186194, 28514442, 33961781]; TRAPPC13 (DIP) [PMID 11805826]; TRAPPC2 (IntAct/DIP/BioGRID) [PMID 11805826, 21273506, 21525244, 28514442, 33961781, 35271311]; TRAPPC2B (IntAct/DIP/BioGRID) [PMID 11805826, 21525244, 28514442, 33961781, 35271311]; TRAPPC2L (IntAct/BioGRID) [PMID 21525244, 27173435, 33961781, 35831314]; TRAPPC3 (IntAct/DIP/BioGRID) [PMID 11805826, 21273506, 26344197, 27173435, 35831314]; TRAPPC3L (BioGRID) [PMID 21525244].
TRAPPC4 interacts with TRAPPC5 (IntAct/BioGRID) [PMID 28514442, 33961781]; TRAPPC6A (IntAct/DIP) [PMID 11805826, 17110339]; TRAPPC6B (BioGRID) [PMID 26344197]; TRAPPC8 (DIP/BioGRID) [PMID 11805826, 21525244]; TRAPPC9 (IntAct/BioGRID) [PMID 21273506, 21525244, 27173435, 35831314]; TRIM67 (BioGRID) [PMID 36215168]; UGDH (BioGRID) [PMID 26344197]; YWHAB (BioGRID) [PMID 35271311].
TRAPPC4 is in a complex with TRAPPC1 (IntAct/CORUM) [PMID 14681455, 21525244, 24917561, 27066478]; TRAPPC10 (IntAct/CORUM) [PMID 14681455, 21525244, 24917561, 27066478]; TRAPPC11 (IntAct/CORUM) [PMID 14681455, 21525244, 24917561, 27066478]; TRAPPC12 (IntAct/CORUM) [PMID 14681455, 21525244, 24917561, 27066478]; TRAPPC13 (IntAct) [PMID 14681455, 24917561, 27066478]; TRAPPC2 (IntAct/CORUM) [PMID 14681455, 21525244, 24917561, 27066478]; TRAPPC2B (IntAct) [PMID 14681455, 24917561, 27066478]; TRAPPC2L (IntAct/CORUM) [PMID 14681455, 21525244, 24917561, 27066478]; TRAPPC3 (IntAct/CORUM) [PMID 14681455, 21525244, 24917561, 27066478]; TRAPPC3L (CORUM) [PMID 21525244]; TRAPPC5 (IntAct/CORUM) [PMID 14681455, 21525244, 24917561, 27066478]; TRAPPC6A (IntAct/CORUM) [PMID 14681455, 21525244, 24917561, 27066478]; TRAPPC6B (IntAct/CORUM) [PMID 14681455, 21525244, 24917561, 27066478]; TRAPPC8 (IntAct/CORUM) [PMID 14681455, 21525244, 24917561, 27066478]; TRAPPC9 (IntAct/CORUM) [PMID 14681455, 21525244, 24917561, 27066478].